# LGALS9C

Organism: Homo sapiens
Source: Enrichr library BioPlex 2017
Set type: proteins that physically interact with the named protein or belong to its complex
Resource: http://bioplex.hms.harvard.edu/

Genes (21):
ABCC4, ANO6, ATG9A, ATP2B4, CD47, DAG1, DCX, LGALS3, LGALS9, RRAGB, RRAGC, SLC12A2, SLC12A4, SLC12A6, SLC12A7, SLC26A6, SLC38A9, SLC4A2, SLC4A7, TPM2, TSPAN3
